MYCN human tf ARCHS4 coexpression
Homo sapiens, Enrichr library ARCHS4 TFs Coexp

Set type: genes whose expression correlates most with the named gene across public RNA-seq samples
Resource: http://amp.pharm.mssm.edu/archs4

Genes (299):
ABHD17AP3, ACLY, ACVR2B, ADAM22, ADAMTS19, ADAMTS3, ADGRA3, ADGRL2, ADGRV1, AHCTF1, AIPL1, AKIRIN1, ALK, ALYREF, ANKRD18CP, ANKRD33B, ANP32A, ANTXR1, AVPR1A, BEND4, BRPF1, CBS, CBX1, CBX2, CBX3,
CCDC60, CCNB1IP1, CCT2, CCT3, CD164, CDC25A, CDHR1, CEBPZ, CECR2, CENPO, CENPV, CEP44, CHAF1A, CHAT, CHD4, CHEK1, CHRNA3, CHRNB2, CNMD, CNTFR, CRACD, CYP2S1, DBN1, DCAF7, DDX1,
DESI2, DHFR, DHX15, DHX9, DNMT3B, DOK4, DPP10, DPPA4, DQX1, EGFLAM, EIF3B, EIF3E, EML5, EML6, EPHA8, EYS, FAAHP1, FAM163A, FAM90A2P, FEM1B, FSCN1, FZD7, GABRB3, GAL, GEN1,
GFRA2, GJC1, GNB3, GPATCH4, GPRIN1, GTF2A1, GTF3C2, GTF3C4, HAND1, HAND2, HDAC2, HDGF, HEATR1, HMGB3, HMX1, HNRNPA1, HNRNPA2B1, HNRNPAB, HNRNPC, HNRNPD, HNRNPU, HPDL, HSPD1, IGF2BP1, IGF2BP3,
IGFBPL1, IGSF9B, ILF2, ILF3, IMPG2, INSM2, IPO7, IPO9, JARID2, KCNG1, KCNH2, KCNV2, KDM1A, KIAA1614, KIF21A, KIF26A, KLHL13, KLHL23, KNOP1, KNTC1, KPNB1, L1TD1, LARS1, LDHB, LHFPL4,
LHX3, LIN28A, LOC102724560, LRATD1, LRFN2, LRPPRC, LRRN1, LZTFL1, MAB21L1, MAD2L1, MAK, MARCHF11, MARCKSL1, MBTD1, MCC, MCM10, MIOS, MSH2, MSH6, MSI2, MTCL3, MTHFD2, MYEF2, MYH10, NASP,
NDC1, NKAIN1, NLGN4X, NLN, NME1, NOLC1, NPM1, NRIP1, NRL, NT5DC2, NTN3, NUCKS1, NUDT21, NUP133, NUP205, ORC1, OTX2, PAICS, PARG, PARP1, PCBP4, PDC, PDE6H, PHC1, PHOX2A,
PHOX2B, PIMREG, PIRT, PLPPR5, PMS1, PODXL2, POLR3D, POU2F1, POU5F1, PPAT, PPP1CC, PPP4R4, PPWD1, PRKDC, PRPH, PRRT4, PRSS12, PSIP1, PTPN13, QSER1, RAB39A, RAN, RAX, RAX2, RBP3,
RBPMS2, RCC2, RCOR2, RCVRN, RD3, RGS5, RIF1, RIMBP3B, RP1, RP11-159F24.2, RP3-403A15.5, RPRD1A, RPS7, RPSA, RRP1B, RTL5, RUVBL1, RXRG, SALL2, SALL4, SAMD11, SELENOI, SEMA6A, SEPHS1, SERBP1,
SFPQ, SFRP1, SHD, SINHCAF, SIX6, SKP2, SLC10A4, SLC16A1, SLC1A7, SLC6A2, SLC7A3, SMARCA4, SMARCA5, SMARCC1, SMC3, SMC6, SNRNP200, SPINDOC, SRSF1, SSTR2, STAC, STRA6, SUPT16H, SYNCRIP, TBC1D16,
TBX2, TCHHL1, TDG, TERF1, THSD7B, TLX2, TMED7, TMEM97, TMPO, TMPRSS15, TNPO1, TOMM20, TPBGL, TRIM24, TRIM67, TRIM71, TUB, TUBB, TULP1, TWIST1, UBA2, UBE2O, UBFD1, UCK2, UNC5B,
UNC5C, URB2, USP44, VANGL2, VASH2, VGF, VIP, VRTN, WDHD1, XKR7, XPO1, XPO5, XRCC5, YBX1, ZDHHC22, ZFP42, ZMAT1, ZNF280D, ZNF462, ZNF48, ZNF532, ZNF727, ZNF786, ZSCAN10
